# mucinous adenocarcinoma

Organism: Xenopus laevis
Source: Alliance of Genome Resources disease annotations
Evidence codes: IEA electronic annotation

An adenocarcinoma that derives from epithelial cells originating in glandular tissue, which produce mucin.

Associated genes (8):
- muc5ac.L (mucin 5AC, oligomeric mucus/gel-forming L homeolog): marker via orthology, IEA based on MUC5AC (Hsa)
- muc6.L (mucin 6, oligomeric mucus/gel-forming L homeolog): marker via orthology, IEA based on MUC6 (Hsa)
- zfhx3.S (zinc finger homeobox 3 S homeolog): marker via orthology, IEA based on ZFHX3 (Hsa)
- muc4.S (mucin 4, cell surface associated S homeolog): marker via orthology, IEA based on MUC4 (Hsa)
- muc2.L (mucin 2, oligomeric mucus/gel-forming L homeolog): marker via orthology, IEA based on MUC2 (Hsa)
- muc4.L (mucin 4, cell surface associated L homeolog): marker via orthology, IEA based on MUC4 (Hsa)
- zfhx3.L (zinc finger homeobox 3 L homeolog): marker via orthology, IEA based on ZFHX3 (Hsa)
- muc5ac.S (mucin 5AC, oligomeric mucus/gel-forming S homeolog): marker via orthology, IEA based on MUC5AC (Hsa)

Further genes annotated to more specific terms (2):
stk11.L, stk11.S

Identifier: DOID:3030
Synonyms: Colloid Carcinoma; colloid carcinomas; Mucinous Adenocarcinomas; Mucinous Carcinoma; mucinous carcinomas; mucin-producing adenocarcinoma
Parent terms: is a adenocarcinoma; is a Cystic, Mucinous, and Serous Neoplasms
Child terms with annotated genes: cervical mucinous adenocarcinoma (2)
